Organism: Macaca mulatta
Source: Gene Ontology annotations
Aspect: molecular function
Evidence codes: IEA electronic annotation

Genes annotated directly: enables, IEA (70):
AKAP13, ARAF, ARHGAP29, ARHGAP45, ARHGEF2, ARHGEF28, BRAF, CDC42BPA, CDC42BPB, CDC42BPG, CHN1, CHN2, CIT, DEF8, DGKA, DGKB, DGKD, DGKE, DGKG, DGKH, DGKK, DGKQ, F6PM91, FITM1, FITM2,
GMIP, KSR1, KSR2, LOC719690, LOC720207, MYO9A, MYO9B, NSMCE1, PDZD8, PLEKHM1, PLTP, PRKCA, PRKCB, PRKCD, PRKCE, PRKCG, PRKCH, PRKCI, PRKCQ, PRKCZ, PRKD1, PRKD2, PRKD3, RACGAP1, RAF1,
RASGRP1, RASGRP2, RASGRP3, RASGRP4, RASSF1, RASSF5, ROCK1, ROCK2, STAC, STAC2, STAC3, TNS1, TNS2, TNS3, UNC13A, UNC13B, UNC13C, VAV1, VAV2, VAV3

GO term: diacylglycerol binding
Binding to a diacylglycerol, a diester of glycerol and two fatty acids.
Identifier: GO:0019992
Parent terms: is a lipid binding
